Organism: Homo sapiens
Source: Enrichr library PFOCR Pathways 2023
Set type: genes read from a pathway figure of a published paper
Resource: https://pfocr.wikipathways.org/

Genes (13):
- ALCAM (activated leukocyte cell adhesion molecule)
- CALD1 (caldesmon 1)
- GLRX (glutaredoxin)
- HSD17B12 (hydroxysteroid 17-beta dehydrogenase 12)
- LPXN (leupaxin)
- LUM (lumican)
- NDRG1 (N-myc downstream regulated 1)
- RPN2 (ribophorin II)
- S100A1 (S100 calcium binding protein A1)
- S100P (S100 calcium binding protein P)
- SCPEP1 (serine carboxypeptidase 1)
- TMSB10 (thymosin beta 10)
- TOMM40 (translocase of outer mitochondrial membrane 40)

Gene list: PMC5473921 F2
Study: PMC5473921
